Organism: Homo sapiens
Source: Harmonizome dataset HMDB Metabolites of Enzymes
Set type: metabolite
Association: protein-metabolite associations by manual literature curation
Measurement: association by literature curation

Genes (20):
ADH1A, ADH1B, ADH1C, ADH4, ADH5, ADH6, ADH7, AWAT1, AWAT2, DGAT1, DGAT2, DHRS3, HSD17B6, LRAT, RDH10, RDH11, RDH5, RDH8, RETSAT, SDR16C5

Gene list: Vitamin A
A group of fat-soluble retinoids produced via metabolism of provitamin A carotenoids. Vitamin A is involved in immune function, vision, reproduction, and cellular communication. (Chemical Entities of Biological Interest Ontology, CHEBI_12777)
Link: http://www.hmdb.ca/metabolites/HMDB00305
